# chronic kidney disease

Organism: Caenorhabditis elegans
Source: Alliance of Genome Resources disease annotations
Evidence codes: IEA electronic annotation

A kidney failure that is characterized by the gradual loss of kidney function, present for a minimum of 3 months. CKD is classified based on cause, glomerular filtration rate (GFR) category (G2-G5), and albuminuria category (A1-A3).

Associated genes (57):
- hmgr-1 (3-hydroxy-3-methylglutaryl coenzyme A reductase): marker via orthology, IEA based on Hmgcr (Rno)
- klo-2 (Glycoside hydrolase family 1 protein): marker via orthology, IEA based on KL (Hsa); IEA based on Kl (Rno)
- Y53G8B.2 (Acyltransferase): marker via orthology, IEA based on Dgat2 (Rno)
- folt-3 (Folate-like transporter 3): marker via orthology, IEA based on Slc19a1 (Rno), Slc19a2 (Rno), Slc19a3 (Rno)
- K07B1.4 (Acyltransferase): marker via orthology, IEA based on Dgat2 (Rno)
- daf-2 (Insulin-like receptor subunit beta;Protein kinase domain-containing protein;receptor protein-tyrosine kinase): implicated via orthology, IEA based on Insr (Rno)
- dgtr-1 (Acyltransferase): marker via orthology, IEA based on Dgat2 (Rno)
- drp-1 (Dynamin-1-like protein drp-1): marker via orthology, IEA based on Dnm1l (Rno)
- trt-1 (Telomerase reverse transcriptase): implicated via orthology, IEA based on Tert (Rno)
- F15E6.6 (Xanthine dehydrogenase): implicated via orthology, IEA based on XDH (Hsa), Xdh (Rno)
- egl-38 (Paired box protein 5 homolog): marker via orthology, IEA based on PAX2 (Hsa)
- nhr-6 (Nuclear hormone receptor family member nhr-6): implicated via orthology, IEA based on Nr4a1 (Rno)
- grd-1 (Ground-like domain-containing protein): marker via orthology, IEA based on Shh (Rno)
- klo-1 (Glycoside hydrolase family 1 protein): marker via orthology, IEA based on KL (Hsa); IEA based on Kl (Rno)
- F26E4.7 (FAS1 domain-containing protein): marker via orthology, IEA based on POSTN (Hsa)
- nhx-3 (putative Na(+)/H(+) antiporter nhx-3): implicated via orthology, IEA based on Slc9a3 (Rno)
- wrt-7 (Warthog protein 1): marker via orthology, IEA based on Shh (Rno)
- C44B7.11 (Putative endoplasmic reticulum metallopeptidase 1-B): implicated via orthology, IEA based on Ermp1 (Mmu)
- grd-11 (GRounDhog (hedgehog-like family)): marker via orthology, IEA based on Shh (Rno)
- T06A4.1 (Peptidase M14 domain-containing protein;Zinc carboxypeptidase A 1): implicated via orthology, IEA based on CPB2 (Hsa)
- pax-2 (Paired box protein 2 homolog): marker via orthology, IEA based on PAX2 (Hsa)
- ceh-34 (Homeobox protein ceh-34): marker via orthology, IEA based on SIX2 (Hsa)
- F02D8.4 (Peptidase M14 domain-containing protein): implicated via orthology, IEA based on CPB2 (Hsa)
- dhs-12 (NAD(P)-binding protein): marker via orthology, IEA based on Cbr1 (Rno)
- folt-2 (Folate-like transporter 2): marker via orthology, IEA based on Slc19a1 (Rno), Slc19a2 (Rno), Slc19a3 (Rno)
- fis-2 (FIS1-related protein fis-2): marker via orthology, IEA based on Fis1 (Rno)
- ZK563.2 (Sodium-dependent phosphate transport protein 2B): marker via orthology, IEA based on Slc34a1 (Rno) | implicated via orthology, IEA based on SLC34A1 (Hsa)
- F20G2.2 (DeHydrogenases, Short chain): marker via orthology, IEA based on Cbr1 (Rno)
- nhx-2 (Na(+)/H(+) exchanger protein 2): implicated via orthology, IEA based on Slc9a3 (Rno)
- B0495.7 (Putative endoplasmic reticulum metallopeptidase 1-A): implicated via orthology, IEA based on Ermp1 (Mmu)
- egl-3 (Neuroendocrine convertase 2): implicated via orthology, IEA based on Pcsk2 (Rno)
- F20G2.1 (DeHydrogenases, Short chain): marker via orthology, IEA based on Cbr1 (Rno)
- mboa-2 (O-acyltransferase;diacylglycerol O-acyltransferase): marker via orthology, IEA based on Dgat1 (Rno)
- wrt-4 (Warthog protein 4 N-product): marker via orthology, IEA based on Shh (Rno)
- sem-4 (Spalt-like protein sem-4): marker via orthology, IEA based on SALL1 (Hsa)
- skn-1 (BZIP domain-containing protein;Protein skinhead-1): marker via orthology, IEA based on Nfe2l2 (Rno)
- gpx-3 (Glutathione peroxidase 3): implicated via orthology, IEA based on GPX1 (Hsa)
- fzo-1 (Transmembrane GTPase fzo-1): marker via orthology, IEA based on Mfn1 (Rno)
- hog-1 (HintN domain-containing protein): marker via orthology, IEA based on Shh (Rno)
- nhx-6 (Sodium/hydrogen exchanger): implicated via orthology, IEA based on Slc9a3 (Rno)
- nmy-1 (Myosin-11): implicated via orthology, IEA based on MYH9 (Hsa)
- Y105C5A.24 (Protein kinase domain-containing protein): marker via orthology, IEA based on Map3k7 (Rno)
- grd-2 (Ground-like domain-containing protein): marker via orthology, IEA based on Shh (Rno)
- F07F6.8 (Apolipoprotein L3-like): implicated via orthology, IEA based on APOL1 (Hsa)
- eat-3 (Dynamin-like GTPase OPA1, mitochondrial): marker via orthology, IEA based on Opa1 (Rno)
- nhx-9 (putative Na(+)/H(+) antiporter nhx-9): implicated via orthology, IEA based on Slc9a3 (Rno)
- xdh-1 (xanthine dehydrogenase): implicated via orthology, IEA based on XDH (Hsa), Xdh (Rno)
- ceh-33 (Homeobox protein ceh-33): marker via orthology, IEA based on SIX2 (Hsa)
- fis-1 (FIS1-related protein fis-1): marker via orthology, IEA based on Fis1 (Rno)
- mthf-1 (putative methylenetetrahydrofolate reductase (NADPH)): implicated via orthology, IEA based on MTHFR (Hsa)
- slc-46A (Solute carrier family 46 member 3): marker via orthology, IEA based on Slc46a1 (Rno)
- nmy-2 (Myosin-11): implicated via orthology, IEA based on MYH9 (Hsa)
- gad-3 (putative aldehyde oxidase gad-3): implicated via orthology, IEA based on XDH (Hsa), Xdh (Rno)
- ret-1 (Reticulon-like protein): implicated via orthology, IEA based on Rtn3 (Mmu)
- folt-1 (Folate transporter 1): marker via orthology, IEA based on Slc19a1 (Rno), Slc19a2 (Rno), Slc19a3 (Rno)
- ZK697.14 (DeHydrogenases, Short chain): marker via orthology, IEA based on Cbr1 (Rno)
- sknr-1 (BZIP domain-containing protein): marker via orthology, IEA based on Nfe2l2 (Rno)

Further genes annotated to more specific terms (131):
- pgp-3 (Multidrug resistance protein pgp-3)
- cyp-35C1 (CYtochrome P450 family)
- T15B7.1 (Fibrinogen C-terminal domain-containing protein)
- abt-2 (ABC transporter domain-containing protein)
- lpin-1 (LNS2/PITP domain-containing protein)
- cyp-13A1 (Putative cytochrome P450 CYP13A1)
- cyp-35A3 (CYtochrome P450 family)
- sex-1 (Steroid hormone receptor family member cnr14)
- paf-2 (Platelet-activating factor acetylhydrolase homolog 2)
- cyp-35B1 (CYtochrome P450 family)
- scp-1 (Sterol regulatory element-binding protein cleavage-activating protein;WD_REPEATS_REGION domain-containing protein)
- pgp-1 (Multidrug resistance protein pgp-1)
- syg-2 (Nephrin;Synaptogenesis protein syg-2)
- cyp-34A7 (CYtochrome P450 family)
- argn-1 (Arginase)
- zmp-5 (Peptidase metallopeptidase domain-containing protein)
- cyp-33C2 (CYtochrome P450 family)
- ced-9 (Apoptosis regulator ced-9)
- acn-1 (Inactive angiotensin-converting enzyme-related protein)
- cyp-13A3 (Putative cytochrome P450 CYP13A3)
- cyp-33C5 (CYtochrome P450 family)
- let-2 (Collagen alpha-2(IV) chain)
- cyp-23A1 (CYtochrome P450 family)
- scav-1 (SCAVenger receptor (CD36 family) related)
- cyp-13A8 (Putative cytochrome P450 CYP13A8)
- cyp-14A1 (CYtochrome P450 family)
- srp-2 (Serpin domain-containing protein)
- dach-1 (CYtochrome P450 family)
- pgp-5 (P-GlycoProtein related)
- wht-1 (ABC transporter ATP-binding protein/permease wht-1)
- paf-1 (1-alkyl-2-acetylglycerophosphocholine esterase)
- cyp-14A2 (CYtochrome P450 family)
- cyp-34A6 (CYtochrome P450 family)
- miz-1 (SP-RING-type domain-containing protein;Zmiz1 N-terminal tetratricopeptide repeat domain-containing protein)
- cyp-35A2 (CYtochrome P450 family)
- cyp-34A9 (CYtochrome P450 family)
- cyp-13A6 (Putative cytochrome P450 CYP13A6)
- pgp-8 (P-GlycoProtein related)
- let-805 (Fibronectin type-III domain-containing protein;SHOCT domain-containing protein)
- cyp-33C1 (CYtochrome P450 family)
- cyp-34A2 (CYtochrome P450 family)
- cyp-33A1 (CYtochrome P450 family)
- cyp-34A5 (CYtochrome P450 family)
- cyp-33E2 (CYtochrome P450 family)
- cyp-33C4 (CYtochrome P450 family)
- cyp-33D3 (CYtochrome P450 family)
- bec-1 (Beclin homolog)
- cyp-35D1 (putative cytochrome P450 cyp-35D1)
- cyp-13A5 (Putative cytochrome P450 CYP13A5)
- basl-1 (Aromatic-L-amino-acid decarboxylase)
- cyp-35A1 (CYtochrome P450 family)
- cyp-34A1 (CYtochrome P450 family)
- cyp-33B1 (CYtochrome P450 family)
- K05F1.6 (Major facilitator superfamily (MFS) profile domain-containing protein)
- cyp-14A5 (CYtochrome P450 family)
- daf-9 (3-ketosteroid oxygenase;Cytochrome P450)
- cdap-2 (SH3 domain-containing protein)
- paqr-1 (Adiponectin receptor protein 1;Progestin and adipoQ receptor-like protein 1)
- mrp-2 (ABC-type glutathione-S-conjugate transporter)
- T02G5.7 (Acetyl-CoA C-acetyltransferase)
- W01C8.5 (DM13 domain-containing protein)
- mlt-7 (Peroxidase mlt-7 light chain)
- cyp-34A10 (CYtochrome P450 family)
- scav-3 (Sensory neuron membrane protein 2)
- cyp-33E1 (CYtochrome P450 family)
- bas-1 (Aromatic-L-amino-acid decarboxylase)
- mrp-1 (ABC-type glutathione-S-conjugate transporter)
- cyp-35A4 (CYtochrome P450 family)
- cyp-35A5 (CYtochrome P450 family)
- ctl-3 (Catalase)
- gst-23 (Glutathione S-transferase)
- pgp-2 (ABC-type xenobiotic transporter)
- cyp-33C11 (CYtochrome P450 family)
- cyp-13A4 (Putative cytochrome P450 CYP13A4)
- cyp-33C6 (CYtochrome P450 family)
- pat-3 (Integrin beta pat-3)
- skpo-2 (peroxidase)
- cyp-33C9 (CYtochrome P450 family)
- plag-15 (PhosphoLipase A2 Group)
- wht-7 (ABC transporter domain-containing protein)
- cyp-34A8 (CYtochrome P450 family)
- oct-1 (Organic cation transporter 1)
- wht-4 (ABC transporter domain-containing protein)
- cyp-35B3 (CYtochrome P450 family)
- pgp-7 (P-GlycoProtein related)
- cyp-35B2 (CYtochrome P450 family)
- W03F9.4 (Choline/carnitine acyltransferase domain-containing protein)
- cyp-13A2 (Putative cytochrome P450 CYP13A2)
- nog-1 (Nucleolar GTP-binding protein 1)
- ctl-1 (Catalase-2)
- gsr-1 (Glutathione reductase, mitochondrial)
- mml-1 (BHLH domain-containing protein;Protein WBSCR14 homolog)
- cyp-33D1 (CYtochrome P450 family)
- tdc-1 (Tyrosine decarboxylase)
- dop-3 (Dopamine receptor 3)
- paqr-2 (Adiponectin receptor protein)
- cyp-13A7 (Putative cytochrome P450 CYP13A7)
- gst-10 (Glutathione S-transferase P 10;glutathione transferase)
- pgp-6 (P-GlycoProtein related)
- pgp-4 (P-GlycoProtein related)
- cyp-13A10 (Putative cytochrome P450 CYP13A10)
- pgp-12 (P-GlycoProtein related)
- mboa-1 (O-acyltransferase)
- skpo-1 (Peroxidase skpo-1)
- dop-1 (Dopamine receptor 1)
- sbp-1 (Processed sterol regulatory element binding protein sbp-1)
- cyp-33C7 (CYtochrome P450 family)
- dop-2 (Dopamine receptor 2)
- zmp-6 (Peptidase metallopeptidase domain-containing protein)
- wht-5 (ABC transporter domain-containing protein)
- cyp-13A12 (Cytochrome P450)
- mrp-7 (Multidrug resistance protein mrp-7)
- cyp-14A4 (CYtochrome P450 family)
- dct-1 (NIP3 homolog)
- cyp-33C3 (CYtochrome P450 family)
- C27A7.3 (Ectonucleotide pyrophosphatase/phosphodiesterase C27A7.1;Ectonucleotide pyrophosphatase/phosphodiesterase C27A7.3)
- let-363 (Target of rapamycin homolog)
- cyp-13B2 (Cytochrome P450)
- enpp-1 (Ectonucleotide pyrophosphatase/phosphodiesterase C27A7.1;NUC domain-containing protein)
- cyp-33C12 (CYtochrome P450 family)
- lrp-1 (Low-density lipoprotein receptor-related protein)
- kat-1 (Acetyl-CoA acetyltransferase homolog, mitochondrial)
- cyp-13A11 (Cytochrome P450)
- ctl-2 (Peroxisomal catalase 1)
- pgp-9 (P-GlycoProtein related)
- cpt-1 (carnitine O-palmitoyltransferase)
- cyp-36A1 (putative cytochrome P450 CYP36A1)
- cyp-33C8 (CYtochrome P450 family)
- pat-2 (Integrin alpha pat-2)
- pgp-14 (P-glycoprotein 14)
- cyp-13B1 (Putative cytochrome P450 cyp-13B1)

Identifier: DOID:784
Synonyms: chronic kidney diseases; chronic kidney insufficiencies; chronic kidney insufficiency; chronic renal disease; chronic renal diseases; chronic renal failure
Parent terms: is a kidney failure
Child terms with annotated genes: end stage renal disease (143)
